Organism: Homo sapiens
Source: Harmonizome dataset Reactome Pathways 2024
Set type: pathway
Association: protein-pathway associations from curated pathways
Measurement: association by literature curation

Genes (88):
TNFRSF13B, TNFRSF18, TNFRSF11B, TNFRSF12A, TNFRSF1A, CD70, PSMC5, PSMD13, PSMD7, PSMD8, PSMC4, FBXW11, ADRM1, EDA, PSMD12, TNFSF12, PSMD1, EDAR, EDARADD, TNFRSF9, PSMB6, TNFSF13B, TRAF2, PSMD14, PSMB7,
TNFSF11, BIRC3, PSMC2, TNFSF13, LTB, BIRC2, UBB, TNFRSF11A, CD40, TNFSF15, TNFSF9, TNFRSF6B, PSMB3, PSMD2, RPS27A, TNFSF8, RELB, PSMA6, SEM1, TNFSF18, PSMA1, PSMA4, TNFRSF8, PSMC6, CD40LG,
PSMA7, CD27, LTBR, UBA3, UBE2M, TNFSF4, PSMA2, CUL1, PSMB5, TNFRSF25, MAP3K14, TNFSF14, CHUK, PSMC3, EDA2R, TNFRSF1B, PSMB1, SKP1, PSMA5, PSMD3, PSMD6, FASLG, PSMB2, PSMA3, UBC,
PSMC1, LTA, NFKB2, TNF, UBA52, TNFRSF13C, PSMB4, TNFRSF4, TRAF3, TNFRSF17, PSMD11, BTRC, TNFRSF14

Set: TNFR2 non-canonical NF-kB pathway
Link: https://reactome.org/PathwayBrowser/#/R-HSA-5668541
